TET3 (tet methylcytosine dioxygenase 3)
Homo sapiens, ChEA3 tissue library, hematopoietic

Content: genes co-expressed with the factor in samples of this tissue

Co-expressed genes (300):
SLC36A1, WASH5P, KMT2D, KLF13, PBX2, SRRM2, HNRNPUL1, REXO1, EHBP1L1, FURIN, HDGF, CDKN1B, ANAPC2, FOXO4, MARK2, DCAF15, EPB41, GTPBP1, PPP3R1, TMPPE, PLEKHM2, HNRNPL, KDM5C, HNRNPK, NEURL4,
CICP14, HECTD4, GRK6, LTB4R2, WDR81, PNPLA2, LDB1, BRD2, CIC, PPP1R9B, RP11-958N24.1, ARHGEF2, DNM2, NDOR1, YBX1, SH3BP5L, ATXN2L, GRK2, FZR1, FBRS, NOP9, RP11-1212A22.1, SF1, SUN2, INPPL1,
MYH9, UBALD1, PRRC2A, CHMP4B, WDTC1, ZBTB7B, UBR4, SRCAP, UBQLN1, ATXN7L3, PKD1P1, EIF4H, MBD6, MKNK2, SART1, POLR2A, ZNF316, CHPF2, CNOT3, ACIN1, SLC4A1, ZNF646, ZNF777, CLASRP, SPTB,
AC000078.5, DDX39B, SPI1, CLCN7, STK11, UBTF, GSK3A, DDX17, NBEAL2, PPP1R12C, TSC22D4, PCNX3, FMNL1, SLC30A1, ANP32A, ABCB10, NUTM2A, PRR12, HCFC1, USP19, KLHL11, KHNYN, EFHD2, UBAP1, HNRNPUL2,
TPT1, AKAP8L, SENP3, MID1IP1, THRA, TMEM63B, LSM14B, ZDHHC3, TFDP1, PPP1R15A, MAP2K3, SBF1, MAZ, MAF1, ARHGEF1, MCL1, BLTP2, H3-3A, NUMA1, POM121, GMIP, APLP2, FLNA, AC093162.5, JUNB,
WNK1, SLC2A1, MTA1, ELF4, MYO9B, SPTA1, RP4-714D9.4, DYNLL2, AKT1, MAPK8IP3, HNRNPUL2-BSCL2, ARHGAP33, NUDT4B, NUDT4P2, NPHP4, TGOLN2, B4GALT5, SBNO2, EIF2AK1, PPP6R1, CCDC71L, PHRF1, TCF3P1, ISY1-RAB43, IRS2,
CITED2, DOT1L, INTS1, RAB35, DNAJC5, RBM38, FKBP8, EIF4G1, SLC7A1, DNAJB2, HIRA, ILF3, ANK1, RPL6, NCOR2, RNF166, BAG6, ARRB2, FAM53B, TLN1, PREX1, TMEM259, CICP16, MED25, ABHD17A,
KLF16, LRCH4, ARHGAP4, DGKZ, LASP1, ZC3H3, ULK1, LENG8, RAB5C, MYO15B, ARHGAP45, PPP2R5B, H1-0, ATP1A1, DENND3, GNB2, PACSIN2, CSDE1, ZNF865, FOSL2, RAB6B, GRINA, ATP2A2, ATP11A, CLPTM1,
TEPSIN, CALM3, KIF26A, C11orf42, PNPLA6, NUFIP2, ARL8A, MAPKAPK2, PHF2, H1-10, MAN2A2, MGAT4B, TLCD4, LARP1, MKI67, FBXO30, KCNAB2, CMIP, RAP1GAP, VN1R42P, RPL22, SAFB, RASGRP2, ACHE, SRSF5,
EWSR1, NUP210, CHD3, NUTM2D, SH3GLB2, NADK, PCBP1, ZNF598, AP5B1, GTF2I, SLC6A9, TRAK2, TAF15, MEF2D, MTA2, PICALM, CPEB4, IQSEC1, OR2C3, ZNF768, CHST2, MTOR, CTC-281F24.5, CDC34, PI4KA,
SERTAD2, DNAJA4, RNF11, ADD1, ARHGAP23, CPOX, ZNF653, EHD1, PIGQ, TRA2B, U2AF2, HIPK1, ARAP1, RP3-431A14.4, SERPINH1P1, MARCKSL1P1, ACADVL, OSBP2, ITGB2, MFN2, LEMD2, TCF20, RALY, SUPT6H, TRIP12,
HNRNPA3, RP4-816N1.8, TSPAN17, AP2A1, PIEZO1, MYO1F, EIF4G2, CHMP4BP1, DOCK2, WAS, SF3A1, GRAMD4, SLC25A37, RAB44, AC006946.12, TMEM164, EEF2, RCOR1, DMTN, TNRC18, AP5Z1, TNS1, ERF, FAM117A, CSNK1G2
